Gene set: importin
Species: Homo sapiens
Database: Harmonizome dataset GeneRIF Biological Term Annotations
Set type: biological term
Association: gene-biological term associations from literature-supported statements describing functions of genes
Measurement: association by literature curation

Genes (73):
- IPO4 (importin 4)
- RHOA (ras homolog family member A)
- SERPINA1 (serpin family A member 1)
- TNFRSF10B (TNF receptor superfamily member 10b)
- SMN1 (survival of motor neuron 1, telomeric)
- KPNA4 (karyopherin subunit alpha 4)
- PPP3CB (protein phosphatase 3 catalytic subunit beta)
- FEN1 (flap structure-specific endonuclease 1)
- KPNA1 (karyopherin subunit alpha 1)
- MLXIPL (MLX interacting protein like)
- ERBB2 (erb-b2 receptor tyrosine kinase 2)
- TP53 (tumor protein p53)
- NR1I2 (nuclear receptor subfamily 1 group I member 2)
- MDFIC (MyoD family inhibitor domain containing)
- RPL7 (ribosomal protein L7)
- AR (androgen receptor)
- NUP50 (nucleoporin 50)
- EGFR (epidermal growth factor receptor)
- NBN (nibrin)
- TNPO3 (transportin 3)
- SNAI1 (snail family transcriptional repressor 1)
- SMAD4 (SMAD family member 4)
- SAE1 (SUMO1 activating enzyme subunit 1)
- ELAVL1 (ELAV like RNA binding protein 1)
- SNUPN (snurportin 1)
- CTBP1 (C-terminal binding protein 1)
- RP2 (RP2 activator of ARL3 GTPase)
- IFNE (interferon epsilon)
- LBR (lamin B receptor)
- MIR223 (microRNA 223)
- NFKB1 (nuclear factor kappa B subunit 1)
- CDKN1A (cyclin dependent kinase inhibitor 1A)
- RCC1 (regulator of chromosome condensation 1)
- IPO8 (importin 8)
- STAT1 (signal transducer and activator of transcription 1)
- STAT2 (signal transducer and activator of transcription 2)
- IPO13 (importin 13)
- XPO1 (exportin 1)
- RANBP2 (RAN binding protein 2)
- FOXE1 (forkhead box E1)
- MST1R (macrophage stimulating 1 receptor)
- IPO5 (importin 5)
- RNASE1 (ribonuclease A family member 1, pancreatic)
- RAN (RAN, member RAS oncogene family)
- PLSCR4 (phospholipid scramblase 4)
- ACTB (actin beta)
- KPNB1 (karyopherin subunit beta 1)
- CDKN1B (cyclin dependent kinase inhibitor 1B)
- DHX9 (DExH-box helicase 9)
- HIF1A (hypoxia inducible factor 1 subunit alpha)
- NOTCH1 (notch receptor 1)
- PHB1 (prohibitin 1)
- NUP153 (nucleoporin 153)
- ZIC3 (Zic family zinc finger 3)
- PRPF31 (pre-mRNA processing factor 31)
- VDR (vitamin D receptor)
- CRB3 (crumbs cell polarity complex component 3)
- UBA2 (ubiquitin like modifier activating enzyme 2)
- PLSCR1 (phospholipid scramblase 1)
- NR3C1 (nuclear receptor subfamily 3 group C member 1)
- IPO9 (importin 9)
- KPNA2 (karyopherin subunit alpha 2)
- TXNIP (thioredoxin interacting protein)
- DAG1 (dystroglycan 1)
- YWHAG (tyrosine 3-monooxygenase/tryptophan 5-monooxygenase activation protein gamma)
- UBR5 (ubiquitin protein ligase E3 component n-recognin 5)
- GLI1 (GLI family zinc finger 1)
- STAT3 (signal transducer and activator of transcription 3)
- SRY (sex determining region Y)
- IPO7 (importin 7)
- TNPO1 (transportin 1)
- KPNA6 (karyopherin subunit alpha 6)
- DAXX (death domain associated protein)
